# regulation of microvillus assembly

Organism: Canis lupus familiaris
Source: Gene Ontology annotations
Aspect: biological process
Evidence codes: IBA biological aspect of ancestor; IEA electronic annotation; ISS sequence or structural similarity

A process that modulates the formation of a microvillus.

Genes annotated directly (3):
- PODXL (podocalyxin like): involved in, IBA; IEA; ISS
- PLD1 (phospholipase D1): involved in, IEA
- ATP8B1 (ATPase phospholipid transporting 8B1): involved in, IEA

Further genes annotated to more specific terms (2):
- RAP2A (RAP2A, member of RAS oncogene family)
- STK26 (serine/threonine kinase 26)

Identifier: GO:0032534
Parent terms: is a regulation of microvillus organization; is a regulation of plasma membrane bounded cell projection assembly
Regulates: regulates microvillus assembly
Child terms with annotated genes: positive regulation of microvillus assembly (2)
